Organism: Homo sapiens
Source: Harmonizome dataset ESCAPE Omics Signatures of Genes and Proteins for Stem Cells
Set type: PubMedID
Association: gene-PubMedID associations by PubMedID of publication reporting gene signature
Measurement: association by data aggregation

Positive association (226):
DEFA5, DLG2, LMAN1L, C3orf52, TMT1B, CCL2, SOSTDC1, TAC1, ITGA1, GPR142, PCDHA3, DLGAP2, CCDC154, PRDM11, PRRT3, TMPRSS2, MTARC1, DISC1, DEFB128, SEMA5A, FLACC1, AOC3, ARMC3, ITPR2, CDH26,
ACKR2, POU3F2, CHL1, SLC6A11, CMBL, RASSF8, CHRDL2, ABCD2, ESRRB, DNAH17, TXNDC2, PABPN1L, VWA5B1, LYPD1, RUNX2, FXYD1, DENND5B, NR1I2, SPAG6, IFNA13, HOXC9, CELF3, SASH3, CFH, KRT73,
OR51I2, MYO3A, RNF133, LOC100652824, HAND1, USH1C, NPB, STYK1, JSRP1, OTUD6A, HEPACAM, PVALB, FAR2, IFI44, PTX3, KCNA5, HOXC11, TAAR8, BLK, THBD, NME5, SLITRK3, CLCN5, TAS1R2, PGLYRP2,
ISM1, ADCY10, MYH8, ASB9, MATN2, TBC1D21, CFAP100, FCRLB, HOXA9, IKZF1, CFAP119, CYP3A5, TGFB2, S100A7A, GATA5, MAPRE3, GALNT13, PPP1R36, DOC2B, CACNA2D2, PNPLA5, ERG, LIPF, ZNF583, GSK3A,
RNF112, LY6D, C1orf216, OR1N1, FOXF2, LOXL4, GDF5, SH3RF2, TCP10L3, GATA4, ARHGAP25, CD163, C1QTNF2, PARVB, C1QTNF1, OR4M1, CCER2, CNRIP1, BHLHE41, RFX8, POM121L2, WNT7A, MLH3, MLC1, VGF,
GABRD, CPEB1, CHAD, IFNK, DIO3, ALPK1, TRPT1, STXBP5L, PLCD4, TREML2, RIPOR2, LAX1, FHAD1, ERMN, EMX1, SPO11, SPINK7, HOXC10, HOXA6, NFIX, REN, CCL7, RFPL4B, S100B, ADAMTS14,
CACNA1C, DDN, ZMYND10, PAX2, GALNT6, IHH, SMIM24, INSL3, CFAP65, DSG1, OBSCN, C1QTNF5, LAMP5, NOG, SORBS3, REG3A, SHBG, ZNRF4, TNC, FOXC2, DAPL1, HNMT, SHANK2, CACNG8, PDZD2,
TINAGL1, FGF22, ROPN1, WNT10B, TMEM140, MOGAT2, SLC27A6, LILRB4, OR1E2, LHX3, PIANP, BATF2, IGLL1, KCNMA1, HOXD1, GZMH, SBK3, IGFBP5, TG, PI16, IL24, TMED6, FLT3LG, GP5, ANAPC2,
SLC18A3, PLXND1, COL24A1, BTNL9, CLTC, ADAMTS1, SERPINA3, DRC2, ART4, SLC28A2, CASP12, CLEC2L, SLC8A1, HTR1F, SLC22A25, NR1H4, MACC1, LRRTM2, ANKRD52, TTLL8, MFSD12, SOX30, GOLT1A, CHCT1, ANGPTL3,
STYXL1

Negative association (142):
- SCNN1G (sodium channel epithelial 1 subunit gamma)
- OTOP2 (otopetrin 2)
- ATF7 (activating transcription factor 7)
- SLC39A12 (solute carrier family 39 member 12)
- LRFN2 (leucine rich repeat and fibronectin type III domain containing 2)
- C16orf86 (chromosome 16 open reading frame 86)
- KRT35 (keratin 35)
- KL (klotho)
- SRPRA (SRP receptor subunit alpha)
- FAT3 (FAT atypical cadherin 3)
- ZPBP (zona pellucida binding protein)
- CPNE6 (copine 6)
- SGCA (sarcoglycan alpha)
- OR4Q3 (olfactory receptor family 4 subfamily Q member 3)
- DMRTA2 (DMRT like family A2)
- PLXDC2 (plexin domain containing 2)
- KCNE3 (potassium voltage-gated channel subfamily E regulatory subunit 3)
- CCDC70 (coiled-coil domain containing 70)
- H1-3 (H1.3 linker histone, cluster member)
- ELF4 (E74 like ETS transcription factor 4)
- ABCA13 (ATP binding cassette subfamily A member 13)
- TRIM43B (tripartite motif containing 43B)
- PCDHB11 (protocadherin beta 11)
- GCM2 (GCM transcription factor 2)
- PLA2G4C (phospholipase A2 group IVC)
- TMEM74 (transmembrane protein 74)
- SLCO1A2 (solute carrier organic anion transporter family member 1A2)
- KRT75 (keratin 75)
- ATP2B2 (ATPase plasma membrane Ca2+ transporting 2)
- PPFIA2 (PPFI scaffold protein A2)
- SCGB1C1 (secretoglobin family 1C member 1)
- CLCA3P (chloride channel accessory 3, pseudogene)
- RPTN (repetin)
- OLFML2A (olfactomedin like 2A)
- ADAMTS17 (ADAM metallopeptidase with thrombospondin type 1 motif 17)
- CFAP251 (cilia and flagella associated protein 251)
- LHX4 (LIM homeobox 4)
- HFE (homeostatic iron regulator)
- FAM90A1 (family with sequence similarity 90 member A1)
- OR52N1 (olfactory receptor family 52 subfamily N member 1)
- SLC6A5 (solute carrier family 6 member 5)
- CNTN5 (contactin 5)
- CEACAM5 (CEA cell adhesion molecule 5)
- IFNB1 (interferon beta 1)
- NFE2 (nuclear factor, erythroid 2)
- AIRN (antisense of IGF2R non-protein coding RNA)
- PLA2G3 (phospholipase A2 group III)
- CHRNA5 (cholinergic receptor nicotinic alpha 5 subunit)
- FAN1 (FANCD2 and FANCI associated nuclease 1)
- BARX1 (BARX homeobox 1)
- RFPL4A (ret finger protein like 4A)
- IRS4 (insulin receptor substrate 4)
- SOFU1 (sperm-oocyte fusion factor 1)
- MYMK (myomaker, myoblast fusion factor)
- MS4A7 (membrane spanning 4-domains A7)
- PLAAT5 (phospholipase A and acyltransferase 5)
- NKX1-1 (NK1 homeobox 1)
- OR5P3 (olfactory receptor family 5 subfamily P member 3)
- ST3GAL6 (ST3 beta-galactoside alpha-2,3-sialyltransferase 6)
- OR1I1 (olfactory receptor family 1 subfamily I member 1)
- ATOH1 (atonal bHLH transcription factor 1)
- SLC35F1 (solute carrier family 35 member F1)
- PTPN20 (protein tyrosine phosphatase non-receptor type 20)
- KCNQ1 (potassium voltage-gated channel subfamily Q member 1)
- TBX4 (T-box transcription factor 4)
- CLCC1 (chloride channel CLIC like 1)
- PRSS47P (serine protease 47, pseudogene)
- STAC (SH3 and cysteine rich domain)
- PAX7 (paired box 7)
- MYOC (myocilin)
- MAP3K8 (mitogen-activated protein kinase kinase kinase 8)
- NHS (NHS actin remodeling regulator)
- CRYAA (crystallin alpha A)
- SPINK5 (serine peptidase inhibitor Kazal type 5)
- AZGP1 (alpha-2-glycoprotein 1, zinc-binding)
- FANCD2 (FA complementation group D2)
- MAF (MAF bZIP transcription factor)
- CDK15 (cyclin dependent kinase 15)
- UBE2DNL (ubiquitin conjugating enzyme E2 D N-terminal like (pseudogene))
- XKR6 (XK related 6)
- TRPM3 (transient receptor potential cation channel subfamily M member 3)
- OR8D1 (olfactory receptor family 8 subfamily D member 1)
- TMEM52 (transmembrane protein 52)
- MPZ (myelin protein zero)
- AGO4 (argonaute RISC component 4)
- H2BP2 (H2B histone pseudogene 2)
- MRPL24 (mitochondrial ribosomal protein L24)
- SLC7A10 (solute carrier family 7 member 10)
- ASZ1 (ankyrin repeat, SAM and basic leucine zipper domain containing 1)
- SLC6A4 (solute carrier family 6 member 4)
- PTPN5 (protein tyrosine phosphatase non-receptor type 5)
- KCNC2 (potassium voltage-gated channel subfamily C member 2)
- ADAMTS5 (ADAM metallopeptidase with thrombospondin type 1 motif 5)
- ACSS3 (acyl-CoA synthetase short chain family member 3)
- GPR119 (G protein-coupled receptor 119)
- CASR (calcium sensing receptor)
- DAAM2 (dishevelled associated activator of morphogenesis 2)
- HTRA4 (HtrA serine peptidase 4)
- SNHG14 (small nucleolar RNA host gene 14)
- SAP130 (Sin3A associated protein 130)
- DNAJB13 (DnaJ heat shock protein family (Hsp40) member B13)
- PPARA (peroxisome proliferator activated receptor alpha)
- DNAH7 (dynein axonemal heavy chain 7)
- TIPE3 (TNF alpha induced protein 8 like 3)
- GPR171 (G protein-coupled receptor 171)
- ARPP21 (cAMP regulated phosphoprotein 21)
- IFIH1 (interferon induced with helicase C domain 1)
- DLX5 (distal-less homeobox 5)
- IFNA6 (interferon alpha 6)
- PDZRN4 (PDZ domain containing ring finger 4)
- ADH1A (alcohol dehydrogenase 1A (class I), alpha polypeptide)
- FAT4 (FAT atypical cadherin 4)
- ESRRG (estrogen related receptor gamma)
- OR9A2 (olfactory receptor family 9 subfamily A member 2)
- FGA (fibrinogen alpha chain)
- TRIM50 (tripartite motif containing 50)
- PKLR (pyruvate kinase L/R)
- FUT2 (fucosyltransferase 2 (H blood group))
- DRD5 (dopamine receptor D5)
- INPP4B (inositol polyphosphate-4-phosphatase type II B)
- GLS (glutaminase)
- HSD17B3 (hydroxysteroid 17-beta dehydrogenase 3)
- PLPPR4 (phospholipid phosphatase related 4)
- MCOLN3 (mucolipin TRP cation channel 3)
- DECR1 (2,4-dienoyl-CoA reductase 1)
- OPRM1 (opioid receptor mu 1)
- HGD (homogentisate 1,2-dioxygenase)
- LOXHD1 (lipoxygenase homology PLAT domains 1)
- TBX22 (T-box transcription factor 22)
- COL5A2 (collagen type V alpha 2 chain)
- LRRC10 (leucine rich repeat containing 10)
- KCNS2 (potassium voltage-gated channel modifier subfamily S member 2)
- MYADML2 (myeloid associated differentiation marker like 2)
- OR10A5 (olfactory receptor family 10 subfamily A member 5)
- DRC5 (dynein regulatory complex subunit 5)
- PTPRE (protein tyrosine phosphatase receptor type E)
- OPRK1 (opioid receptor kappa 1)
- CMTM2 (CKLF like MARVEL transmembrane domain containing 2)
- ZNF697 (zinc finger protein 697)
- MCC (MCC regulator of Wnt signaling pathway)
- CD19 (CD19 molecule)
- KLHL29 (kelch like family member 29)

Set: mRNA_SMAD4_19796622
Study: PMID:19796622
